tissue regeneration
Gallus gallus, Gene Ontology annotations

The regrowth of lost or destroyed tissues.

Identifier: GO:0042246
Parent terms: is a regeneration; is a developmental growth; is a animal gross anatomical part developmental process
Child terms with annotated genes: skeletal muscle tissue regeneration (10); cardiac muscle tissue regeneration (3); neural tissue regeneration (1); epithelium regeneration (2); bone regeneration (2)
Aspect: biological process
Evidence codes: IBA biological aspect of ancestor; IEA electronic annotation

Genes annotated directly (1):
- GAP43 (growth associated protein 43): involved in, IBA

Genes annotated directly: involved in, IEA (5):
APOA5 APOD MUSTN1 NINJ1 NINJ2

Further genes annotated to more specific terms (18):
- ANXA1 (annexin A1)
- CCN3 (cellular communication network factor 3)
- CD81 (CD81 molecule)
- CD9 (CD9 molecule)
- CFLAR (CASP8 and FADD like apoptosis regulator)
- ERBB4 (erb-b2 receptor tyrosine kinase 4)
- FGF2 (fibroblast growth factor 2)
- FZD9 (frizzled class receptor 9)
- GATA4 (GATA binding protein 4)
- HDGFRP2 (hepatoma-derived growth factor-related protein 2)
- IGF1 (insulin like growth factor 1)
- LARGE1 (LARGE xylosyl- and glucuronyltransferase 1)
- MSTN (myostatin)
- MYOD1 (myogenic differentiation 1)
- RARB (retinoic acid receptor beta)
- TMEM182 (transmembrane protein 182)
- VPS54 (VPS54 subunit of GARP complex)
- YAP1 (Yes associated protein 1)
